Gene list: GOBP_AMACRINE_CELL_DIFFERENTIATION
Species: Mus musculus
Database: MSigDB 2026.2.Mm, GO biological process
Description: amacrine cell differentiation
Exact source: GO:0035881

Members (10):
Pou4f2, Casz1, Neurod4, Neurod1, Dlx2, Foxn4, Rorb, Ptf1a, Dlx1, Ikzf1
